# chromosomal region (GO:0098687)

Organism: Caenorhabditis elegans
Source: WormEnrichr library GO Cellular Component AutoRIF Predicted zscore
Set type: genes predicted for the term from their co-expression with genes already linked to it

Genes (200):
cdk-11.1, gei-6, smc-4, pgap-1, brf-1, R06C7.2, oops-1, nefr-1, K06B9.4, C50B6.3, Y37H2A.18, bltp-2, msh-5, rsa-2, srgp-1, deps-1, clk-2, bath-30, zim-3, picc-1, lotr-1, drsh-1, ints-7, unc-71, kin-18,
Y43E12A.3, ubr-5, athp-1, T11G6.5, mip-1, sas-1, nmy-2, gon-4, mel-28, eri-1, duo-3, T12C9.7, mog-7, W06A11.4, rga-3, cdc-25.1, btf-1, drp-1, F26G1.1, heri-1, ari-1.4, rict-1, daf-18, dom-3, hsr-9,
trcs-2, met-2, C28A5.1, ztf-1, coh-4, gly-14, F45F2.10, Y24F12A.1, M116.5, smgl-2, Y119C1A.1, hcp-2, swah-1, npp-14, mig-5, gei-14, aap-1, phf-14, F31F6.2, tim-1, orc-1, F52C6.3, rad-54.L, K09E3.7, usip-1,
set-5, gsox-1, par-3, mip-2, lex-1, C08F8.3, cec-10, R119.1, bath-7, nos-1, wee-1.3, C27F2.7, hrpk-2, smc-6, fbxa-206, sinh-1, Y50D4A.1, nfx-1, R11D1.1, wago-1, duo-1, snpc-1.2, ZC317.7, rtel-1, npp-6,
C16C8.12, gldr-2, ego-1, athp-2, citk-2, thoc-2, ints-4, ani-2, rmh-1, pid-5, memi-1, F23D12.2, C50E3.5, let-99, mes-4, trr-1, sin-3, Y57A10A.4, ztf-8, ints-2, ZK809.5, B0511.12, npp-3, ztf-20, crml-1,
apr-1, dcap-2, bath-34, zyg-9, icp-1, C18H2.2, exo-1, rcor-1, hira-1, F19B10.5, dgk-4, apc-1, C50F2.2, snpc-4, R09A8.2, C30G12.6, dna-2, syp-5, W06B4.1, msh-6, him-17, nrde-1, supr-1, wrn-1, W05F2.6,
Y57A10A.5, sumv-1, F26F2.7, cfp-1, isw-1, kin-4, ani-1, K12D12.5, meg-4, rev-3, C09D4.4, xpc-1, npp-21, cpg-4, mre-11, D1044.6, sun-1, mut-7, set-24, pold-1, viln-1, polq-1, npp-15, plk-1, ZK973.1,
xnd-1, F55A11.4, herd-1, hcp-1, scc-1, him-1, rrf-3, T13F2.6, npp-10, apc-17, K05C4.4, T26A5.2, glp-1, gon-14, mbtr-1, rod-1, C32D5.10, T07C4.3, gld-3, klp-19, zif-1, ythc-2, pole-1, F46B6.5, H04D03.2
